nuclear steroid receptor activity (GO:0003707)
Mus musculus, miEAA, GO Annotations indirect mature

microRNAs (32):
mmu-miR-27a-5p mmu-miR-223-3p mmu-miR-124-3p mmu-miR-1264-3p mmu-miR-30d-5p mmu-miR-384-5p mmu-miR-129-5p mmu-miR-26a-5p mmu-miR-503-5p mmu-miR-467e-5p mmu-miR-19b-3p mmu-miR-9-5p mmu-miR-30c-5p mmu-miR-30a-5p mmu-miR-344f-5p mmu-miR-10a-5p mmu-miR-22-3p mmu-miR-297a-5p mmu-miR-15a-5p mmu-miR-135a-5p mmu-miR-467h mmu-miR-181a-5p mmu-miR-30e-5p mmu-miR-541-5p mmu-miR-10b-5p
mmu-miR-34b-5p mmu-miR-30b-5p mmu-miR-467b-5p mmu-miR-802-5p mmu-miR-216a-5p mmu-miR-3064-3p mmu-miR-125b-1-3p
